Relations of Homo sapiens DSCR8 in curated interaction databases, through Pathway Commons

DSCR8 interacts with ADAMTSL4 (IntAct) [PMID 25416956].